# positive regulation of signal transduction

Organism: Saccharomyces cerevisiae S288C
Source: Gene Ontology annotations
Aspect: biological process
Evidence codes: IBA biological aspect of ancestor; IMP mutant phenotype

Any process that activates or increases the frequency, rate or extent of signal transduction.

Genes annotated directly (1):
- ACK1 (Ack1p): involved in, IMP PMID:18806213; IBA

Further genes annotated to more specific terms (45):
- NBL1 (borealin)
- RSR1 (Ras family GTPase RSR1)
- GTR2 (Gtr2p)
- HOS2 (histone deacetylase HOS2)
- CYR1 (adenylate cyclase)
- PIB2 (Pib2p)
- PMA1 (H(+)-exporting P2-type ATPase PMA1)
- SLM4 (Slm4p)
- RHO5 (Rho family GTPase RHO5)
- MEH1 (Meh1p)
- SEC13 (GTPase-activating protein SEC13)
- MAD1 (coiled-coil domain-containing protein MAD1)
- RTC1 (Rtc1p)
- SNT1 (Snt1p)
- LST7 (Lst7p)
- TOR2 (phosphatidylinositol kinase-related protein kinase TOR2)
- EGO2 (Ego2p)
- KIN2 (serine/threonine protein kinase KIN2)
- MID2 (Mid2p)
- TTI2 (Tti2p)
- VAM6 (Vam6p)
- RHB1 (putative GTPase RHB1)
- GPB1 (Gpb1p)
- SLI15 (Sli15p)
- SIF2 (Sif2p)
- IPL1 (aurora kinase)
- MNL1 (alpha-1,2-mannosidase MNL1)
- SEA4 (Sea4p)
- CDC28 (cyclin-dependent serine/threonine-protein kinase CDC28)
- CDC5 (polo kinase CDC5)
- CDC37 (Hsp90 co-chaperone CDC37)
- SRV2 (adenylate cyclase-binding protein)
- TIF4631 (translation initiation factor eIF4G)
- PDI1 (protein disulfide isomerase PDI1)
- ETT1 (Ett1p)
- LST4 (Lst4p)
- SYT1 (Arf family guanine nucleotide exchange factor SYT1)
- MTC5 (Mtc5p)
- KIN1 (serine/threonine protein kinase KIN1)
- GTR1 (Rag GTPase GTR1)
- BIR1 (survivin)
- ASA1 (Asa1p)
- SEH1 (Seh1p)
- TEL2 (Tel2p)
- TTI1 (Tti1p)

Identifier: GO:0009967
Synonyms: up regulation of signal transduction; up-regulation of signal transduction; upregulation of signal transduction
Parent terms: is a regulation of signal transduction; is a positive regulation of cell communication; is a positive regulation of signaling; is a positive regulation of response to stimulus
Regulates: positively regulates signal transduction
Child terms with annotated genes: positive regulation of G protein-coupled receptor signaling pathway (1); positive regulation of intracellular signal transduction (44)
